Gene set: PERTUZUMAB
Species: Homo sapiens
Database: Harmonizome dataset DGIdb Drug Targets 2026
Link: https://dgidb.org/results?searchType=drug&searchTerms=PERTUZUMAB
Set type: drug
Association: protein-drug associations by data aggregation and curation
Measurement: association by data aggregation

Genes (7):
- ERBB3 (erb-b2 receptor tyrosine kinase 3)
- ERBB2 (erb-b2 receptor tyrosine kinase 2)
- PGR (progesterone receptor)
- ESR2 (estrogen receptor 2)
- BRAF (B-Raf proto-oncogene, serine/threonine kinase)
- ESR1 (estrogen receptor 1)
- EGFR (epidermal growth factor receptor)
